GO term: chromocenter
Species: Canis lupus familiaris
Database: Gene Ontology annotations
Description: A region in which centric, heterochromatic portions from more than one chromosomes form a compact structure.
Identifier: GO:0010369
Parent terms: is a intracellular membraneless organelle
Child terms with annotated genes: perinucleolar chromocenter (2)
Aspect: cellular component
Evidence codes: IBA biological aspect of ancestor; IEA electronic annotation

Genes annotated directly (1):
- MBD5 (methyl-CpG binding domain protein 5): is active in, IBA | located in, IEA

Genes annotated directly: located in, IEA (9):
- CBX5 (chromobox 5)
- CDCA8 (cell division cycle associated 8)
- ESCO2 (establishment of sister chromatid cohesion N-acetyltransferase 2)
- MBD6 (methyl-CpG binding domain protein 6)
- OIP5 (Opa interacting protein 5)
- PWWP2A (PWWP domain containing 2A)
- SALL1 (spalt like transcription factor 1)
- SCMH1 (Scm polycomb group protein homolog 1)
- SOX30 (SRY-box transcription factor 30)

Further genes annotated to more specific terms (2):
PIWIL2, TINF2
